Phenotype: Necklace skeletal muscle fibers
Species: Homo sapiens
Database: Human Phenotype Ontology gene annotations
Description: A histological alteration of muscle fibers that resembles a necklace (necklace fibers). A substantial proportion of fibers (4-20% in PMID:19084976) show internalized nuclei aligned in a basophilic ring (necklace) at 3 micrometers beneath the sarcolemma. Ultrastructurally, such necklaces consist of myofibrils of smaller diameter, in oblique orientation, surrounded by mitochondria, sarcoplasmic reticulum and glycogen granules.
Identifier: HP:0031238
Synonyms: Necklace skeletal muscle fibres
Parent terms: is a Abnormal muscle fiber morphology

Genes with this phenotype in their diseases (1):
- MTM1 (myotubularin 1): X-linked centronuclear myopathy (ORPHA:596, frequent)
